Organism: Mus musculus (genes given as human orthologs)
Source: Harmonizome dataset MPO Gene-Phenotype Associations
Set type: phenotype
Association: gene-phenotype associations from phenotyping studies of knockout mice
Measurement: association by various assays depending on phenotype

Genes (12):
CHD7, DNAH5, FBN1, L1CAM, PLCB1, SLX4, COL18A1, HYDIN, CCN3, AMER1, GLI3, JAM3

Gene list: enlarged cranium
increased size of the cranium (Mammalian Phenotype Ontology, MP_0000439)
Link: http://www.informatics.jax.org/searches/Phat.cgi?id=MP:0000439
